CDP phosphatase activity
Homo sapiens, Gene Ontology annotations

Catalysis of the reaction: CDP + H2O = CMP + phosphate.

Identifier: GO:0036384
Synonyms: CDPase activity; cytidine diphosphatase activity; cytidine-diphosphatase activity
Parent terms: is a nucleoside diphosphate phosphatase activity
Aspect: molecular function
Evidence codes: EXP inferred from experiment; IDA direct assay; IEA electronic annotation

Genes annotated directly (6):
- ENTPD1 (ectonucleoside triphosphate diphosphohydrolase 1): enables, IEA
- ENTPD2 (ectonucleoside triphosphate diphosphohydrolase 2): enables, EXP PMID:10510450; IEA
- ENTPD3 (ectonucleoside triphosphate diphosphohydrolase 3): enables, EXP PMID:10231536; EXP PMID:11300774; IEA
- ENTPD4 (ectonucleoside triphosphate diphosphohydrolase 4): enables, IDA PMID:10858452
- ENTPD5 (ectonucleoside triphosphate diphosphohydrolase 5): enables, IDA PMID:10400613; IEA
- ENTPD6 (ectonucleoside triphosphate diphosphohydrolase 6): enables, IDA PMID:14529283; IEA
